Organism: Dictyostelium discoideum
Source: Gene Ontology annotations
Aspect: molecular function
Evidence codes: IBA biological aspect of ancestor; IEA electronic annotation

Genes annotated directly (4):
- DDB_G0293864 (hypothetical protein): enables, IBA
- DDB_G0288779 (hypothetical protein): enables, IBA
- dclre1 (DNA repair metallo-beta-lactamase domain-containing protein): enables, IBA
- exo1 (5'3'-exonuclease N- and I-domain-containing protein): enables, IEA

GO term: 5'-3' DNA exonuclease activity
Catalysis of the sequential cleavage of mononucleotides from a free 5' terminus of a DNA molecule.
Identifier: GO:0035312
Synonyms: 5'-3' exodeoxyribonuclease activity
Parent terms: is a 5'-3' exonuclease activity; is a DNA exonuclease activity, producing 5'-phosphomonoesters
